# positive regulation of Schwann cell chemotaxis (GO:1904268)

Organism: Mus musculus
Source: miEAA, GO Annotations indirect mature

microRNAs (1):
mmu-miR-22-5p
